Gene group: CUT class homeoboxes and pseudogenes
Species: Homo sapiens
Database: HGNC gene groups
Description: References: PMID:17963489.
Identifier: HGNC group 527
Parent terms: subgroup of Homeoboxes

Members (9):
CUX2P1, ONECUT1, CUX1, SATB2, ONECUT3, CUX2P2, SATB1, ONECUT2, CUX2
